Transcription factor: GATA5 (GATA binding protein 5)
Species: Homo sapiens
Database: ChEA3 tissue library, endocrine glands
Content: genes co-expressed with the factor in samples of this tissue

Co-expressed genes (300):
TMEM229A, GCGR, EPN3, EMX1, DDX11L1, TUBBP5, PGM5P4, RPS20P33, GJA3, PRLR, GUCY1A1, CTD-3162L10.5, MTND6P18, NXPE1, ERAS, CASR, RASL11B, CH17-184J24.1, DNAAF8, B3GNTL1P1, CLIC6, TINF2, DCAF12L2, DCTN1, FBP1,
PNLIPRP2, RP11-345J4.1, GSTA8P, CRACD, EIF2AK1, TSSK1A, HGFAC, PLA2G4A, MT-ATP8, AMIGO1, CTD-2218K11.3, FAM107B, RP11-536P16.2, SLC27A2, RP11-676B18.2, LYNX1, PIK3C2G, KL, GPR50, RP11-446E9.1, PARP3, HMGB1P19, BORCS6, HCAR1, BSPRY,
CD109, SPINK8, MTCO1P55, SGK1, RP6-149D17.1, PLP1, DNAH11, PHKA1, NUCB2, TMEM127, ELOBP4, DUXAP3, RAB15, SPTBN2, RP11-569D9.5, RP11-281P11.1, PCMTD1P3, H1-0, RP11-554D14.4, HCG4P3, ACVR1B, NDST2, TPSP2, LRRC61, EPHA7,
ZC3H13, SPR, PVALB, SLC36A1, TM4SF5, TNFSF10, ACSL3, ENPEP, SPOCK3, DEFB125, GATA3, CLCNKA, LAMB2, KIF13B, VN1R108P, EPB41L3, SLC17A5, DENND1C, INPP1, RP11-101E5.7, PHC1P1, PLXNA1, GJA1, OTUD1, RP5-1187M17.10,
NEXMIF, CT45A11P, KRTAP5-1, SEPTIN5, ID2, PPM1H, GREM2, RARRES2, SREBF2, RP11-310H4.6, ANXA7, PHETA2, RP11-143H17.1, ADAM23, RAPGEF5, KCND2, RBBP8NL, ADGRG2, SLC9A2, STK38L, EEIG1, MSX2, CGN, LOC102723475, MTARC2,
TSPYL1, ZBED10P, GIGYF2, TMEM221, ATP6AP2, RNF217, SLC7A4, PCDHAC2, SPATA18, TMEM61, CD46, PLA1A, FBLN1, VMO1, BUB1B-PAK6, COL26A1, AKR1C3, CDK7P1, PLAT, MTND5P16, SLC35A4, PPY, MAP6D1, TDRKH, CXCL16,
TMEM72, MORN5, PLCL1, ANKRD34B, FGF19, TNFRSF18, CCER2, MYO5A, RP11-14C10.2, NCKIPSD, NAA20, SRCAP, CYB561, MYO6, B4GALNT3, FRMPD4, DHRS7, NUCB1, PCDHB7, MTND3P16, CNNM3, ATP7B, RIMS3, LRFN5, MTCO3P16,
ZNF204P, PAX1, FOXL2, ARF3, KIF5B, PCDHAC1, GCNT1, PTPN23, GGTA2P, OSGIN2, ESPNP, FUCA2, ELOVL2, BBX, DORIP1, B4GALNT4, SPATA17, RTN1, GLTPD2, SMKR1, PTN, ENTREP2, MLLT6, ABCG4, FAM25C,
C10orf71, NPY6RP, BX842568.2, EPOP, RP3-401D24.1, MFSD6, FMO5, GAA, SLC39A1, RP11-407N17.3, ACTN4, CCDC86, REPS2, ESPN, SLC12A4, CISD1, RAB5B, VAPB, TNFRSF21, RP11-269G24.8, LDHD, HSFX1, PLEKHG6, GCM2, RTKN,
SLC7A7, SLC9D1, PA2G4P4, MYO1D, TAF1B, CTD-2547E10.3, ADAP1, CDIPT, CAB39L, LMTK1, CADM4, DFFBP1, TEAD3, SLC7A8, RP11-111F5.6, TLX2, ALAD, ERMP1, COG2, EPHX3, ATP5PBP5, AC004381.6, DDX11L2, OSTF1, DMRT2,
MGAT4A, SCD, CTB-23I7.3, SGPP2, RP3-395C13.1, HMCES, PACS1, ACSS3, RNF180, IPMK, PGCKA1, RP11-574F21.3, CLTRN, ZBTB22, ESRRG, DMRT3, RP11-218C23.1, CCNP, MROH2A, OR7E22P, RXRA, AC007237.2, AF186192.5, ALDH3B2, GPR160,
RAB6C, EZR, VN1R107P, XXBAC-BPG248L24.10, SAGE1, CTB-1048E9.7, ROR2, RP11-656G20.1, LRP10, RCBTB1, KCNK13, IARS2, TJP2, ACTR1B, FA2H, RP11-460N20.4, YPEL2, BX842568.1, NPY4R2, COBL, DSC2, RP11-575G13.3, PCDHGB1, FBXW4, MTUS1
